negative regulation of motor neuron apoptotic process
Mus musculus, Gene Ontology annotations

Any process that stops, prevents or reduces the frequency, rate or extent of motor neuron apoptotic process.

Identifier: GO:2000672
Synonyms: negative regulation of motoneuron apoptosis
Parent terms: is a negative regulation of neuron apoptotic process; is a regulation of motor neuron apoptotic process
Regulates: negatively regulates motor neuron apoptotic process
Aspect: biological process
Evidence codes: IMP mutant phenotype; NAS non-traceable author statement

Genes annotated directly (7):
- Crlf1 (cytokine receptor-like factor 1): involved in, IMP PMID:14523086
- Vps54 (VPS54 GARP complex subunit): involved in, IMP PMID:16244655
- Map2k4 (mitogen-activated protein kinase kinase 4): acts upstream of or within, IMP PMID:25100604
- Zpr1 (ZPR1 zinc finger): involved in, IMP PMID:15767679
- Map3k12 (mitogen-activated protein kinase kinase kinase 12): acts upstream of or within, IMP PMID:25100604
- Bag1 (BCL2-associated athanogene 1): acts upstream of or within, IMP PMID:16116448
- Clcf1 (cardiotrophin-like cytokine factor 1): involved in, NAS PMID:14523086
